perichromatin fibrils
Canis lupus familiaris, Gene Ontology annotations

Structures of variable diameter visible in the nucleoplasm by electron microscopy, mainly observed near the border of condensed chromatin. The fibrils are enriched in RNA, and are believed to be sites of pre-mRNA splicing and polyadenylylation representing the in situ form of nascent transcripts.

Identifier: GO:0005726
Parent terms: is a cellular anatomical structure; part of nuclear chromosome; part of chromatin
Aspect: cellular component
Evidence codes: IEA electronic annotation

Genes annotated directly (3):
- DHX9 (DExH-box helicase 9): located in, IEA
- NUFIP1 (nuclear FMR1 interacting protein 1): located in, IEA
- TRIM24 (tripartite motif containing 24): located in, IEA
